Organism: Schizosaccharomyces pombe
Source: Gene Ontology annotations
Aspect: molecular function
Evidence codes: IBA biological aspect of ancestor

Genes annotated directly (1):
- rrn6: enables, IBA

GO term: RNA polymerase I general transcription initiation factor binding
Binding to an RNA polymerase I transcription factor, a protein required to initiate or regulate transcription by RNA polymerase I.
Identifier: GO:0001179
Parent terms: is a general transcription initiation factor binding
